Organism: Homo sapiens
Source: HGNC gene groups

Axonemal (29):
DNAH1, DNAH10, DNAH11, DNAH12, DNAH14, DNAH17, DNAH2, DNAH3, DNAH5, DNAH6, DNAH7, DNAH8, DNAH9, DNAI1, DNAI2, DNAI3, DNAI4, DNAI7, DNAL1, DNAL4, DYNLL1, DYNLL2, DYNLRB1, DYNLRB2, DYNLT1,
DYNLT2, DYNLT2B, DYNLT3, NME8

Cytoplasmic (16):
DYNLL2, DYNLRB2, DYNC1H1, DYNC1I2, DYNLT2B, DYNC1I1, DYNC1LI2, DYNC2I1, DYNC2I2, DYNC1LI1, DYNLL1, DYNLT1, DYNLRB1, DYNC2LI1, DYNC2H1, DYNLT3

Gene group: Dyneins
Dynein is a motor protein (also called molecular motor or motor molecule) in cells which converts the chemical energy contained in ATP into the mechanical energy of movement. Dynein transports various cellular cargo by 'walking' along cytoskeletal microtubules towards the minus-end of the microtubule, which is usually oriented towards the cell center. Thus, they are called 'minus-end directed motors.' This form of transport is known as retrograde transport. In contrast, kinesins, which are motor proteins that move toward the microtubules' plus end, are called plus-end directed motors. References: PMID:35006274.
Identifier: HGNC group 537
Child terms with annotated genes: Dyneins, axonemal (DNA) (29); Dyneins, cytoplasmic (DYN) (16)
